Relations of Homo sapiens NSMAF in curated interaction databases, through Pathway Commons

NSMAF interacts with ACTB (IntAct/BioGRID) [PMID 17599063]; CALHM4 (IntAct/BioGRID) [PMID 28514442, 33961781]; CCT2 (IntAct/BioGRID) [PMID 26496610]; CCT3 (IntAct/BioGRID) [PMID 26496610]; CCT4 (IntAct/BioGRID) [PMID 26496610]; CCT5 (IntAct/BioGRID) [PMID 26496610]; CCT6A (IntAct/BioGRID) [PMID 26496610]; CCT7 (IntAct/BioGRID) [PMID 26496610]; CCT8 (IntAct/BioGRID) [PMID 26496610]; CD40 (HPRD) [PMID 10601289]; DCP1A (IntAct/DIP/BioGRID) [PMID 26133670]; DCP1B (IntAct/DIP/BioGRID) [PMID 26133670]; DOCK8 (IntAct/BioGRID) [PMID 26496610]; DSG4 (IntAct/BioGRID) [PMID 28514442, 33961781]; DUSP14 (IntAct/BioGRID) [PMID 28514442, 33961781]; EPB41L2 (IntAct/BioGRID) [PMID 26496610]; FBXL19 (IntAct/BioGRID) [PMID 26496610]; GABARAP (IntAct) [PMID 20562859]; GABARAPL1 (IntAct/BioGRID) [PMID 20562859, 28514442, 33961781]; GABARAPL2 (IntAct) [PMID 20562859]; HEPHL1 (IntAct/BioGRID) [PMID 28514442, 33961781]; HEXIM1 (IntAct/BioGRID) [PMID 26186194, 28514442, 33961781]; HNRNPL (BioGRID) [PMID 28611215]; JUP (BioGRID) [PMID 33961781]; KBTBD7 (IntAct/BioGRID) [PMID 20562859].
NSMAF interacts with KRT4 (IntAct) [PMID 20562859]; LYG2 (IntAct/BioGRID) [PMID 28514442, 33961781]; MAP1LC3A (IntAct/BioGRID) [PMID 20562859]; MAP1LC3B (IntAct/BioGRID) [PMID 20562859, 31006538]; MAP1LC3C (IntAct) [PMID 20562859]; NEK4 (IntAct/BioGRID) [PMID 25798074]; NEK9 (IntAct/BioGRID) [PMID 20562859]; PADI3 (BioGRID) [PMID 33961781]; PFDN2 (IntAct/BioGRID) [PMID 26496610]; PKP3 (IntAct/BioGRID) [PMID 28514442]; PREP (IntAct/BioGRID) [PMID 28514442, 33961781]; RACK1 (BIND/BioGRID/HPRD) [PMID 12391233]; RIGI (BioGRID) [PMID 32513696]; SELENBP1 (IntAct/BioGRID) [PMID 28514442, 33961781]; SH3RF2 (BioGRID) [PMID 24130170]; TCHH (IntAct/BioGRID) [PMID 28514442, 33961781]; TCP1 (IntAct/BioGRID) [PMID 26496610]; TNFRSF1A (BIND/IntAct/BioGRID/HPRD) [PMID 8808629, 10187805, 12391233, 17599063]; VASP (IntAct/BioGRID) [PMID 17599063]; XIRP2 (IntAct/BioGRID) [PMID 20562859].